Gene list: Osteopetrosis
Species: Homo sapiens
Database: Enrichr library Jensen DISEASES
Set type: genes associated with a disease
Resource: http://diseases.jensenlab.org/

Genes (11):
CA2 CLCN7 LRP5 ITGB3 OSTM1 IKBKG TNFSF11 TCIRG1 TNFRSF11A PLEKHM1 SNX10
